# Yellow fever virus matrix protein M

Organism: Homo sapiens
Source: Enrichr library Virus-Host PPI P-HIPSTer 2020
Set type: human proteins that interact, or are predicted to interact, with a virus or viral protein
Resource: http://phipster.org/

Genes (10):
- APP (amyloid beta precursor protein)
- ATM (ATM serine/threonine kinase)
- B2M (beta-2-microglobulin)
- EP300 (EP300 lysine acetyltransferase)
- GRB2 (growth factor receptor bound protein 2)
- SRC (SRC proto-oncogene, non-receptor tyrosine kinase)
- STAT1 (signal transducer and activator of transcription 1)
- STAT3 (signal transducer and activator of transcription 3)
- UBC (ubiquitin C)
- UBD (ubiquitin like modifier D)
